# feminization of germline

Organism: Caenorhabditis elegans
Source: WormBase phenotype annotations

Hermaphrodites are transformed into fertile females; In C. elegans, XO fog animals are somatically male but produce oocytes instead of, or in addition to, sperm.

Genes whose perturbation gives this phenotype (21):
- egl-32: (allele) WB:WBVar00089289
- fbf-1 (Fem-3 mRNA-binding factor 1): (RNAi) WBPaper00002949
- fbf-2 (Fem-3 mRNA-binding factor 2): (RNAi) WBPaper00002949
- fem-3 (Sex-determination protein fem-3): (RNAi) WBPaper00026678
- fog-1 (RRM domain-containing protein): (allele) WBPaper00001075; (allele) WBPaper00002112; (RNAi) WBPaper00004527; 2 more
- fog-2 (F-box domain-containing protein): (allele) WB:WBVar00240995; (RNAi) WBPaper00004490
- fog-3 (Anti-proliferative protein domain-containing protein): (allele) WBPaper00002112; (allele) WBPaper00054792; (RNAi) WBPaper00026678; 1 more
- gld-1 (Female germline-specific tumor suppressor gld-1): (allele) WBPaper00002113
- gld-3 (Defective in germ line development protein 3): (allele) WBPaper00033205; (RNAi) WBPaper00005566; (RNAi) WBPaper00024263
- laf-1 (ATP-dependent RNA helicase laf-1): (RNAi) WBPaper00033079
- let-513: (allele) WBPaper00002829
- lin-45 (Raf homolog serine/threonine-protein kinase): (RNAi) WBPaper00031318
- mpk-1 (Mitogen-activated protein kinase mpk-1): (RNAi) WBPaper00031318
- oops-1 (OOcyte Partner of Spe-11 (oops-1)): (RNAi) WBPaper00005486
- rpn-10 (26S proteasome non-ATPase regulatory subunit 4): (RNAi) WBPaper00028730
- sel-10 (F-box/WD repeat-containing protein sel-10): (allele) WB:WBVar00089942
- sog-10: (allele) WB:WBVar00241022
- tra-2 (Sex-determining transformer protein 2): (allele) WBPaper00001037; (allele) WB:WBVar00144489; (allele) WB:WBVar00144490; 1 more
- ufd-2 (Ubiquitin conjugation factor E4 ufd-2): (RNAi) WBPaper00028730
- vbh-1 (RNA helicase): (RNAi) WBPaper00033079
- vps-33.2 (Vacuolar protein sorting-associated protein 33B): (RNAi) WBPaper00005486

Identifier: WBPhenotype:0000682
Synonyms: feminization of germ line
Parent terms: is a feminization of XX and XO animals; is a germ cell development variant
